Compound: Riboflavine
Species: Homo sapiens
Database: DSigDB
Evidence: PubChem bioassay activity

Targets (6):
- CYP1A2 (cytochrome P450 family 1 subfamily A member 2)
- EHMT2 (euchromatic histone lysine methyltransferase 2): Potency 6.3096 uM
- GAPDH (glyceraldehyde-3-phosphate dehydrogenase)
- GNAI1 (G protein subunit alpha i1)
- RGS12 (regulator of G protein signaling 12)
- USP1 (ubiquitin specific peptidase 1): Potency 31.6228 uM
